GO term: hemolysis in another organism
Species: Candida tropicalis MYA-3404
Database: Gene Ontology annotations
Description: The cytolytic destruction of red blood cells, with the release of intracellular hemoglobin, in one organism by another.
Identifier: GO:0044179
Synonyms: hemolysis in other organism; hemolysis of cells in other organism; hemolysis of erythrocytes in other organism; hemolysis of RBCs in other organism; hemolysis of red blood cells in other organism
Parent terms: is a cytolysis in another organism
Aspect: biological process
Evidence codes: IEA electronic annotation

Genes annotated directly (1):
- ECE1 (candidalysin): acts upstream of or within, IEA
